Organism: Rattus norvegicus
Source: Rat Genome Database disease ontology annotations
Evidence codes: ISO sequence orthology

Genes annotated directly (1):
- Ca12 (carbonic anhydrase 12): ISO from OMIM; ISO from ClinVar PMID:25741868

Disease: isolated hyperchlorhidrosis
A skin disease characterized by excessive loss of salt in sweat resulting in low levels of salt in the blood in the absence of other symptoms that has material basis in homozygous or compound heterozygous mutation in the CA12 gene on chromosome 15q22.2.
Identifier: DOID:0111371
Synonyms: CA12-RELATED CONDITION; carbonic anhydrase XII deficiency; HYCHL
Parent terms: is a autosomal recessive disease; is a inherited metabolic disorder; is a Hyperhidrosis
